Organism: Homo sapiens
Source: ChIP-Atlas target genes
Method: ChIP-seq peaks within 5 kb of the transcription start site, averaged over public experiments; at most 1,000 genes are listed

Genes ranked by mean peak score (29):
MTRNR2L1, RGPD2, RGPD1, MTRNR2L2, MSH3, DHFR, SPAAR, DUX4, MTRNR2L8, FRG2, MAMDC2, C1orf198, CEP295NL, FAM163B, NPDC1, ENTPD2, GTPBP6, OPRL1, LKAAEAR1, LINGO1, CTDP1, FOS, JUNB, SIRT1, NR4A1,
SMAD3, IL2, SGK1, TTK

Factor: MAP2K1 (mitogen-activated protein kinase kinase 1)
